# peripheral nerve trunk

Organism: Mus musculus
Source: Alliance of Genome Resources curated wild-type expression
Aspect: anatomical structure

Genes expressed here (29):
- Amelx (amelogenin, X-linked): (TS22, immunohistochemistry) PMID:19097165; (TS19, immunohistochemistry) PMID:19097165; 4 more
- Amer2 (APC membrane recruitment 2): (TS17, RNA in situ) PMID:20503382; (TS20, RNA in situ) PMID:20503382
- D430041D05Rik (RIKEN cDNA D430041D05 gene): (TS25, RNA in situ) PMID:10568747
- Dnajb5 (DnaJ heat shock protein family (Hsp40) member B5): (TS23, RNA in situ) PMID:21267068
- Dscam (DS cell adhesion molecule): (TS24, RNA in situ) PMID:9426258
- Ece2 (endothelin converting enzyme 2): (TS21, RNA in situ) PMID:10811845
- Ffar3 (free fatty acid receptor 3): (TS23, RNA in situ) PMID:21518883; (TS21, RNA in situ) PMID:21518883
- Hand2 (heart and neural crest derivatives expressed 2): (TS22, RNA in situ) PMID:8533092
- Hey2 (hairy/enhancer-of-split related with YRPW motif 2): (TS25, RNA in situ) PMID:10415358
- Lrrn3 (leucine rich repeat protein 3, neuronal): (TS17, RNA in situ) PMID:18848646
- Ly96 (lymphocyte antigen 96): (TS20, immunohistochemistry) PMID:10891475
- Map3k12 (mitogen-activated protein kinase kinase kinase 12): (TS22, immunohistochemistry) PMID:15749080
- Nck1 (non-catalytic region of tyrosine kinase adaptor protein 1): (TS17, knock-in reporter) PMID:12808099
- Nefm (neurofilament, medium polypeptide): (TS18, immunohistochemistry) PMID:17954614
- Nnat (neuronatin): (TS21, RNA in situ) PMID:7556909; (TS23, RNA in situ) PMID:7556909
- Ntrk2 (neurotrophic tyrosine kinase, receptor, type 2): (TS17, RNA in situ) PMID:2171894; (TS22, RNA in situ) PMID:2555172
- Pald1 (phosphatase domain containing, paladin 1): (TS17, knock-in reporter) PMID:22354871
- Prnp (prion protein): (TS21, RNA in situ) PMID:1353438
- Ric8a (RIC8 guanine nucleotide exchange factor A): (TS17, RNA in situ) PMID:12971991; (TS17, knock-in reporter) PMID:12971991; 1 more
- Sgcb (sarcoglycan, beta (dystrophin-associated glycoprotein)): (TS23, RNA in situ) PMID:21267068
- Smad2 (SMAD family member 2): (TS23, RNA in situ) PMID:21267068
- Sox10 (SRY (sex determining region Y)-box 10): (TS17, knock-in reporter) PMID:23684581
- Sparc (secreted acidic cysteine rich glycoprotein): (TS27, RNA in situ) PMID:2440898
- Th (tyrosine hydroxylase): (TS24, immunohistochemistry) PMID:18570257
- Trim24 (tripartite motif-containing 24): (TS22, RNA in situ) PMID:10525195
- Trp53inp2 (transformation related protein 53 inducible nuclear protein 2): (TS17, RNA in situ) PMID:17238154; (TS18, RNA in situ) PMID:17238154; 2 more
- Vgll3 (vestigial like family member 3): (TS25, RNA in situ) PMID:19118645
- Zfp24 (zinc finger protein 24): (TS21, RNA in situ) PMID:18096443
- Zfp750 (zinc finger protein 750): (TS23, RNA in situ) PMID:21267068

Further genes annotated to more specific terms (37):
Pcgf1 Alk Sox8 Nrp1 Mtus2 Yes1 Ret Fgr Arid3b Epas1 Lyn Ywhah Hck P2rx3 Racgap1 Slk Sox4 Avil Cntn2 Cracd Ngfr Gap43 Sox11 Tlx2 App
Nefh Fyn Srf Tubb3 Blk Src Snca Prox1 Gfap Lck Adcyap1r1 Pax3

Identifier: EMAPA:16986
Parent terms: part of peripheral nervous system
Child terms with annotated genes: vagal nerve trunk (22); sympathetic nerve trunk (21)
